NONHSAG043482
Homo sapiens, miEAA, NPInter mature

microRNAs (11):
hsa-miR-1271-3p, hsa-miR-154-3p, hsa-miR-182-3p, hsa-miR-30b-3p, hsa-miR-30e-3p, hsa-miR-410-3p, hsa-miR-452-3p, hsa-miR-4676-3p, hsa-miR-493-5p, hsa-miR-892c-3p, hsa-miR-96-5p
